GO term: calcitriol binding
Species: Sus scrofa
Database: Gene Ontology annotations
Description: Binding to calcitriol. Calcitriol (1,25-dihydroxycholecalciferol) is the hormonally active form of vitamin D3.
Identifier: GO:1902098
Synonyms: 1,25-dihydroxycholecalciferol binding; 1,25-dihydroxyvitamin D3 binding; 1alpha,25(OH)2 vitamin D3 binding; 1alpha,25(OH)2D3 binding; 1alpha,25-dihydroxycholecalciferol binding; 1alpha,25-dihydroxyvitamin D3 binding
Parent terms: is a D3 vitamins binding
Aspect: molecular function
Evidence codes: IEA electronic annotation

Genes annotated directly (1):
- VDR (vitamin D receptor): enables, IEA
